Gene set: PMC3670238 F1
Species: Homo sapiens
Database: Enrichr library PFOCR Pathways 2023
Study: PMC3670238
Set type: genes read from a pathway figure of a published paper
Resource: https://pfocr.wikipathways.org/

Genes (20):
- JAK2 (Janus kinase 2)
- STAT6 (signal transducer and activator of transcription 6)
- SOCS3 (suppressor of cytokine signaling 3)
- LIF (LIF interleukin 6 family cytokine)
- TYK2 (tyrosine kinase 2)
- PRL (prolactin)
- JAK1 (Janus kinase 1)
- STAT3 (signal transducer and activator of transcription 3)
- SOCS2 (suppressor of cytokine signaling 2)
- PRLR (prolactin receptor)
- PIK3R1 (phosphoinositide-3-kinase regulatory subunit 1)
- PIAS1 (protein inhibitor of activated STAT 1)
- IGFBP5 (insulin like growth factor binding protein 5)
- SLPI (secretory leukocyte peptidase inhibitor)
- CD14 (CD14 molecule)
- PIAS3 (protein inhibitor of activated STAT 3)
- LIFR (LIF receptor subunit alpha)
- SOCS1 (suppressor of cytokine signaling 1)
- LRG1 (leucine rich alpha-2-glycoprotein 1)
- GATA3 (GATA binding protein 3)
